amyotrophic lateral sclerosis type 19
Homo sapiens, Alliance of Genome Resources disease annotations

An amyotrophic lateral sclerosis that has material basis in mutation in the ERBB4 gene on chromosome 2.

Identifier: DOID:0060210
Synonyms: ALS19; amyotrophic lateral sclerosis 19
Parent terms: is a amyotrophic lateral sclerosis
Evidence codes: IAGP association of genotype and phenotype

Associated genes (1):
- ERBB4 (erb-b2 receptor tyrosine kinase 4): implicated, IAGP
